FLT3 (fms related receptor tyrosine kinase 3)
Homo sapiens, KEA3, STRING library

Content: functional partners from STRING

Associated proteins (1427):
UBE2S, CHST14, CCL22, CEBPA, PSMA7, FMN1, JAG2, SMARCB1, TNFSF8, FGR, ITGA6, SPI1, FOXP4, CASP1, CXCR1, FAS, SMAD2, LOC102724560, FKBP7, CLEC4A, SMAD4, RORA, SRSF2, CRELD1, AFF1,
IL2RA, AR, PIK3AP1, CLEC10A, EPX, IRF4, ADAM17, SERPINA7, LRIT1, HFE, TREM1, PECAM1, CYCS, POU5F1, CLEC1B, ITGAD, ASXL2, NTRK1, FOS, UBQLN2, ESR1, GLIS2, MLH1, TGFB1, H2BC1,
ANGPTL3, TNFRSF10B, DEK, MXRA8, ITPKB, RPS14, SPRY2, UBL4B, GP1BA, ITK, TNFRSF18, CCND2, FOXO4, SSBP2, PROCR, RPL11, KMT2D, TP53BP1, ELL, CDK3, GADD45A, GRB2, CD276, IFNB1, CUX1,
IL13, TNFRSF1A, FGF8, TFRC, AKT1, CD40LG, CD4, IL3, LILRB2, TNFSF10, NTNG1, CD1D, IL10RB, PARK7, LIN28A, STAG2, TNFRSF9, RARA, UNC93B1, CXXC5, MAP2K1, ARSJ, CA2, PRAM1, ETS1,
VSTM4, KAT5, EYS, AREG, DDX41, MAP2K7, MDM4, SMYD2, LCP2, CXCR2, CEACAM5, RPS6KB2, EPHA6, ROBO3, IFIH1, PIK3C2G, TET2, ITGA2B, CCR1, ITGAM, EFNA3, SIGLEC5, ROBO4, CCL17, ACKR2,
CD3D, CXCL8, MTOR, SNCA, CLK2, TGFB2, GGT2P, EFNA2, MSH2, HOXA4, ID3, UBE2L6, DNMT3B, IDH1, MYH11, EPHA1, HNF4A, PDGFRA, WNT2, CRLF2, ECT2L, SOX4, KDM6A, CD1E, IFNAR1,
RB1, CSF2, CAMK1D, ADGRE5, PLCH1, CD79B, DCT, SOCS2, CDC6, PMAIP1, IL4R, ERCC2, HOXD13, EPN3, HDAC6, PIK3CB, FGF9, DRD1, IGLL1, CCNA1, ELANE, HIPK2, PCSK7, DLL1, PKNOX1,
CCR5, FGF19, STAT1, ALK, EPHA2, RBPJ, BCL11B, SOS1, CXCL12, AFF2, FCGR2A, TNFSF4, ADGRA1, VAV2, DECR1, IL34, MC1R, IFNA21, CXCL9, RBM15, UBB, H2BC21, HOPX, LCT, FGFR3,
NECTIN1, CHL1, EGR1, BHLHE40, NRL, CSMD1, IL5, BMX, ANPEP, SLA2, RUNX1T1, PROK2, CD47, FCGR3A, ABL2, KRAS, FLT1, CEBPE, KIT, VEGFC, GP9, STAT6, SPP1, FCGR2B, CHIC2,
RCAN1, CD48, RPS6KB1, CD226, MSI2, PRKCB, GGTLC3, BMP4, CCR2, INSR, ERBB3, ARHGAP9, RARS1, NUAK1, LY9, MAPK8, HDAC2, KMT2C, KAT8, TCF4, LGALS3, GRAP2, FGF18, RUNX1, SETBP1,
MAP2K2, GAS7, DOK5, ICAM3, DOCK3, FGF5, AURKB, TRAF6, EIF4E, MPP3, EPCAM, TBK1, EPHB6, RELB, CD244, IGDCC3, GAB1, NCOR1, BMP2, FASLG, AICDA, SELL, CDH1, EOMES, PIK3R3,
ITGAX, PGR, TAL1, VCAN, CXCL5, NANOG, TNFSF9, NTRK2, OSM, SOCS6, SH2B3, AHR, IDH2, JAK3, FIP1L1, TAF1L, CD34, CXCL3, SETD7, TBP, PIK3CG, IKBKG, MCL1, TYR, GRAP,
TGM2, CDKN1B, CXCR6, GATA1, IRAK1, IL1R2, IRF2, IGF1, FOXO3, TCF3, CDKN2B, SPARC, JAM2, TOX, AFF3, PPBP, HMGB1, IGFBP2, CXCR5, MAPK14, CTAG1A, LRTM2, LY86, IL3RA, EP300,
NTN1, BCOR, HOXA7, FGF23, FLRT3, CCNE1, NCR2, HLA-DQB1, PARVG, FANCA, MN1, HOXA9, CDKN1A, FGF11, VEGFA, CD24, PRTN3, INS, NCAM1, IRF8, CCL4, CLTC, MMP9, MCAM, DROSHA,
IGSF3, GP5, IL2RG, ITGAE, LY75, CLEC5A, PSIP1, DNMT3L, SARNP, CYGB, DYRK1A, LDB1, WAS, SPTA1, HSPG2, CD70, LEF1, PTPRJ, ATM, NR4A3, ATP7B, PHF6, RELN, NCR1, RUNX3,
DNTT, FGF21, STAT5A, NRAS, AMBP, BOC, PTPRT, AXL, CSMD3, CD101, PTTG1IP, SMUG1, C8orf34, RYK, SLC29A1, PMPCB, CHD8, PTK7, TTR, SHC4, PTPN6, LILRA1, EPN2, FGF22, LRRK2,
CBFB, TEK, NCOA2, CHEK2, BDNF, MPZ, SRC, PIK3C2B, ABCB6, ADAMTS1, RPS20, PTPN1, DOK3, DOCK8, ZBTB1, ERVW-1, CLEC7A, CCNC, PIM1, IGFBP1, MUSK, GUSB, GRB10, CD200, XRCC4,
ROCK2, TBX1, FGF17, CLEC12A, NUP214, FGFR1, TLR9, DYRK2, PLCH2, MAGEA3, RXFP2, MMP2, STAT4, SIN3A, ZBTB7B, PRPF40B, ATRX, SERPINB2, TCF12, CDH13, EPN1, RAC2, CD19, U2AF1L4, GAPDH,
USP7, TWSG1, IGLL5, ID1, SMAD3, HK2, ZFAND4, ALB, LCTL, LTK, CCL5, USH2A, MYO18A, CLEC6A, ATP7A, ENG, BATF2, PIM2, S100A4, IL7R, HBG2, TADA2A, STAT5B, ANOS1, PTPRO,
PIK3R2, KEAP1, TCF7, HBG1, ABCC1, TET3, RAD21, CXCL2, FBXL13, HBZ, DDIT3, CD300A, PGK1, RHOA, CD74, S100B, DOT1L, HSP90AB1, BEX1, ZRSR2, CEACAM4, IL18, PRDM1, CEP70, ROBO1,
CD68, DPM1, CTCF, LILRB3, HOXB2, KSR2, MLF1, FOXP1, LMO1, RUNX2, UHMK1, PLEKHM1, TET1, CD38, ROBO2, HMCN2, MERTK, FNBP1, PTCH1, IFNG, CHEK1, KL, NOMO2, IKZF2, PSMG1,
RXFP1, PTGS2, KIR2DL1, APP, CDK4, CXCR3, SCYL1, CD274, GNA11, CDK2, SETD2, NOMO1, CXCL13, CD83, UBC, FUT4, BST2, UBQLN4, MEF2C, AFDN, CBLC, WNT3A, GABARAPL2, TICAM1, CADM3,
WDFY2, EPHA10, THBS1, NOMO3, TTN, LYZ, TADA3, PTCRA, EREG, CD28, CXCL1, CCR7, SSRP1, SH3BP2, KBTBD11, VAV3, KRT19, PRF1, IL6, PRDM16, CD5, NEDD8-MDP1, NT5E, NAALADL1, CD8A,
CLEC3A, ANGPT1, RASGRP4, CCL24, CLEC2D, CCRL2, TYK2, KCNH2, KITLG, EPHA7, USHBP1, LAMP3, CD9, SLAMF1, SHC3, CD27, ARID5B, GRIN2A, CSF1R, MAP1LC3B2, FLT3LG, IL11, CRKL, NCR3, REST,
GPT, SIRT1, GATA2, TLR2, CCNA2, ICAM1, ZFPM1, PBK, PLEK, ITGAL, CHPT1, RHOJ, CD164, SMG1, ANXA5, CD207, PDGFC, DOK2, MST1R, TYROBP, IL2RB, CISH, TGFA, GAST, SPRY3,
PTEN, LIFR, ANGPT4, ELMO1, MLLT6, FGF20, ITGB3, CCL11, SPRY1, MRTFA, PTPN2, EIF4EBP1, ACTB, TCL1A, FMR1, HAPLN2, ROR1, LRRC63, FGF16, E2F1, TRAF7, GFI1B, CDH5, HERC5, TLX3,
AKT3, CREBBP, STAT3, LMO2, CD1B, BAK1, SLA, PLCD1, MYCN, CTLA4, CDK6, EGFLAM, IL6R, TLR10, PRMT1, CCL21, CTNNB1, MLLT11, TLR6, EGR2, CSF3R, SMARCA4, MLLT1, IKBKB, SCARB1,
HK3, ZBTB46, DOK1, AKT1S1, CDC25A, PARP1, B2M, OTC, NT5C2, SELP, PI4KB, FIZ1, TLX1, UBQLN1, BATF3, TP63, MECOM, KLRD1, HRAS, MEIS1, LGR5, CARD11, GABARAPL1, AIF1, LAG3,
PLCD4, TK1, MYD88, CLK4, BCL11A, H2AX, SNX22, SYNJ1, FGF1, F2, IGF1R, DTX1, PBX1, SET, AURKC, GABRA1, NGF, NSD1, GAB4, LTB, CLEC2B, LATS2, DOCK2, BBC3, EPHB2,
RAD51, CCL13, FKBP1A, PLCE1, SMC1A, PLCZ1, CD79A, TYMS, TLR4, PTPRU, TLR5, MAPK3, FRS2, NGFR, WDTC1, PLCB3, BANK1, CLEC4D, DOCK1, NCK1, CCNT2, CSF3, CADM4, TNF, ZMYM2,
ALCAM, SHH, BIRC3, RAG1, KMT5A, SDHB, HMMR, HCK, RAD23B, CSF2RA, PF4, UBQLN3, PDCD1LG2, CD300LF, LTA, MEIS2, SLC6A7, CYBB, TRIP12, WDR4, PTP4A3, HDHD2, CCL25, RHEB, CTRL,
ACKR3, SCO2, CCND3, IL2, IGFBP7, TLR7, SIGLEC1, XBP1, ESAM, P2RX1, PLCB1, GZMB, IRF5, KLRF1, SPIB, MAP1LC3A, CD86, ANGPTL5, GP1BB, IL1R1, LRIT3, PTS, LIG3, FGFR4, CD163,
CLEC4C, CBLB, DDR1, KLRG1, MGMT, DIABLO, P4HA1, IL10, CALR, XCR1, SYNGAP1, CDKN1C, VPREB1, MBD4, PTK2B, REM1, ITGA2, ARHGAP27, MED1, EFNA1, SATB1, BCL2L11, DCAF12, BCCIP, ITGAV,
IL4, DNMT1, PTPRE, VEGFB, TMEM185A, IL9, HCLS1, EWSR1, FMNL1, CD2, IGSF8, FGF4, CX3CL1, PTPN12, TREML4, RHO, FNBP1L, PROM1, EFNB2, FCER2, DDR2, ETS2, CCNT1, KAT6A, TLR1,
UROD, DDX53, TRDMT1, CENPV, P2RY8, NF1, TXLNA, NTN5, BATF, BIRC5, CCL8, FGF12, RELA, HEMGN, FOXN1, TAF1, MLC1, KLF4, CASP14, PTN, SLC4A1, AGRN, CD40, IGF2, TYRO3,
TREM2, CD33, FGFR2, CCL7, GABARAP, NTF4, ADA, CASP8, MYSM1, NOTCH1, PLCG2, BMI1, PBRM1, KLRK1, CD7, TNFRSF1B, HHEX, FN1, IFNA2, TNFRSF4, CDC25C, NOTCH2, AFF4, PLCB2, GATA4,
PFN2, NOTCH3, IL5RA, NPM2, EPO, RAF1, ALAS2, VWA7, PDGFA, U2AF1, CTAG1B, ABCG2, ZBTB16, TNS1, BCL2L1, DUSP6, IRAK3, SUPT16H, ACACA, EEA1, SHC2, PDGFRB, IL33, TP53, MSH5,
SERPINB8, MDM2, FOXM1, EPHA4, LCK, FRS3, IL1A, MAP3K9, NUMA1, RNF43, PAX6, BTLA, GGT1, IL16, NCK2, HSP90AA1, S100A8, FGFR1OP2, PLAG1, KLRC1, BAALC, SELE, CCR9, FYN, OLR1,
FGF6, SDC1, RPL5, EGF, FCGR1A, IL33R, AFP, CASP3, NOG, UBL7, EPHB4, FES, GFI1, TNFSF13B, SPO11, CD52, KMT2A, LIF, CRX, HRH2, CCR6, CCL27, PTPN11, NFKB1, UBD,
EPHA3, CEBPB, ERCC6, REL, CADM1, CLEC4E, IL15, SH3GL3, SMC3, THY1, A1BG-AS1, CARTPT, MYB, RET, SP3, BRCA2, TP53AIP1, TSLP, POTEF, IRF7, ARHGAP22, AURKA, NFATC1, HMCN1, PDGFD,
CLEC12B, SEMA4F, RAB44, MNDA, VAV1, NOL3, CASP9, MAPK1, XIAP, NUP98, NFYA, CTSG, NFIL3, CREB1, TLR3, CCR3, CD80, IKZF1, MLLT10, ISG15, DNMT3A, MTA2, ARHGEF12, CCL20, WDFY4,
KSR1, PRAME, FCER1A, TGFBR1, GAPT, RASSF1, PDGFB, SOCS3, TFEC, TIFAB, IL1B, MET, CDC42, PRSS57, PREB, GAMT, UBBP4, RIGI, GSX1, RPS6KA1, EPOR, SHC1, HAVCR2, DDX5, HSPA4,
NTRK3, GRAPL, GDNF, TCL1B, ROR2, GAB2, INPP5D, XCL1, PBX3, FLT4, HLA-DRA, LAMP1, S1PR4, SIAH1, KDR, FAU, AKT2, GPR183, SELPLG, FGF7, LOX, LYL1, CDX2, PTPA, NRROS,
SLC2A1, RNASE2, SPRY4, MYOM2, ASPN, ANGPTL1, JAG1, MPO, RICTOR, TBX21, KLK11, HGF, OMG, PAX5, MECP2, BRD4, ERBB2, XPO1, PLCB4, RAG2, IGHV4-38-2, FER, VHL, SLC25A16, WEE1,
MRC1, LINGO3, ACTG1, JAK1, NRP2, TESC, MME, CYP3A4, APAF1, SOCS4, ID2, CEACAM8, PPP1CC, SERPINI2, ASXL1, H3-7, MSH6, TOP1, ARAF, CIBAR1, FCGR1BP, DOCK10, CDK1, CPA3, URAD,
DDX39A, C3AR1, MAP1LC3B, SUZ12, CLNK, ARHGAP24, MPEG1, PLD4, CBFA2T3, CDKN2A, DOCK5, BRD2, PTGFRN, ALOX5, IDO1, RPS27A, HOXB3, CCNB1, RPTOR, ANGPT2, THBD, DPP4, AOC3, NSMCE3, CLEC1A,
PI3, DNHD1, STK11, CLEC4G, HLA-DRB1, ITPKC, THPO, ABCG1, PTTG1, LY75-CD302, XRCC6, MAP1LC3C, KLRB1, RASGRP2, NME8, IRS1, STMN2, SERPINB7, BCR, HOXA10, NLRP3, STUB1, RNASE3, OASL, CDX4,
CCL26, NEDD8, MAG, BEX2, PML, PDCD1, GMPS, PRSS3, TP73, MYC, RGS18, CXCR4, HOXA3, PPP1R9B, PIK3CD, ITGB1, CYP1A1, NOD2, HLA-DQB2, NTF3, HDAC1, KDM1A, MLKL, CLECL1, CD3G,
RCSD1, CCL2, EGFR, RASA1, FGF13, MAPKBP1, LILRA4, SMURF2, BTK, PIK3R1, F13A1, STAT2, KLB, PTPRC, TEN1-CDK3, VPS26C, GNAQ, PLAGL2, PRKDC, IGFBPL1, TRIB2, CCL19, VCAM1, ABCB1, HASPIN,
PTK2, IHH, PLCG1, HPGDS, CD3E, LILRB4, CD1C, CHUK, JUN, MX1, DOK4, CLEC11A, RAD23A, MPL, ARG1, CARM1, RASGRP1, PTPRK, SDHC, CFP, LYN, PPM1D, PLCD3, CDH2, MS4A14,
CAPNS1, CD300LB, HIF1A, PMEL, MATK, IL17A, FGF3, IL10RA, BCORL1, NRP1, ABL1, HNRNPUL1, LUM, ARID1A, IKZF3, F10, IFNA1, ERBB4, CBL, DYRK1B, SERPINB5, MLLT3, DOK6, MDK, NR4A1,
ILK, CTSB, EIF2AK3, RHOH, GLI1, EML4, CLEC9A, DCXR, UCP3, DPT, EBF1, FOXO1, IL6ST, LYVE1, HBS1L, DLL4, CDK8, PIK3CA, PIM3, ANGPTL2, DCK, CD1A, BLNK, FUT7, EVPL,
COLEC10, FBXW7, SULT2B1, CX3CR1, SYK, NSG2, AXIN1, ZAP70, TP53INP1, FOXP3, BCL2A1, SPN, CD96, EFNA5, FGF10, WNT5A, KLF1, ITGB2, HOXB5, FGF14, PTPRQ, RPS6, PLCL1, VWF, MKI67,
IFNA17, FGF2, PLK1, ENTHD1, UBQLNL, CD209, CCL18, RPS19, UBL4A, HOXB4, RORC, HBEGF, NTNG2, TERT, TLR8, HBB, TNFSF11, HOXB8, CCL3, NFE2, RASAL3, ELN, NPM1, PGF, CDKN3,
SOCS1, GATA3, MAF, CSF2RB, NTN3, ITGA4, FKBP1C, SLAMF7, CCNH, CD44, ETV6, PLCL2, DNASE1, GYPA, NFATC2, DCBLD2, HOXA5, GNAS, ARHGEF1, PIK3R5, PPP1CB, BCL6, CD14, CXCL10, SH3KBP1,
CD69, LRRK1, BRD3, CR2, BRCA1, MEN1, SOCS7, GAS6, SIRPA, GLI2, CCND1, NUMB, DICER1, NES, HPRT1, E2F3, TSC2, ROCK1, ASPG, CSF1, WT1, IL7, ADGRE1, EZH2, CRK,
DOCK4, TNFRSF8, VEGFD, SCN2A, ICOSLG, NDUFV3, ITPKA, CLPS, PTP4A2, CIITA, NCOR2, CD22, SOX2, DSCR4, E4F1, P2RY13, BRAF, FOXC2, EFNA4, CD93, DNM1, IRF1, KMT2B, JAK2, ROS1,
CR1, BCL2L10
